Relations of Homo sapiens SLA2 in MSigDB transcription factor motif sets, through Pathway Commons

SLA2 has its expression controlled by CBFA2T2; CBFA2T3; RUNX1; RUNX2; SPI1; ZEB1.